Organism: Xenopus tropicalis
Source: Alliance of Genome Resources disease annotations
Evidence codes: IEA electronic annotation

Associated genes (1):
- gjc2 (gap junction protein gamma 2): implicated via orthology, IEA based on GJC2 (Hsa), Gjc2 (Mmu)

Disease: hypomyelinating leukodystrophy 2
A hypomyelinating leukodystrophy characterized by autosomal recessive inheritance of nystagmus, impaired motor development, ataxia, choreoathetotic movements, dysarthria, and progressive spasticity that has material basis in homozygous or compound heterozygous mutation in the GJC2 gene on chromosome 1q42.
Identifier: DOID:0060787
Synonyms: HLD2; Pelizaeus-Merzbacher-Like disease, 1; Pelizaeus-Merzbacher-like disease due to GJC2 mutation; PMLD1
Parent terms: is a autosomal recessive disease; is a hypomyelinating leukodystrophy
